Organism: Homo sapiens
Source: Harmonizome dataset Pathway Commons Protein-Protein Interactions
Set type: interacting protein
Association: protein-protein associations from low-throughput or high-throughput protein-protein interaction data
Measurement: association by data aggregation

Genes (52):
AP1B1, AP2A1, AP2A2, AP2B1, AP2M1, BIN1, CABIN1, CDK1, CDK5, CDK5R1, CLTB, CLTC, CSNK2A1, DENND1A, DNM1, DNM2, DNM3, DYRK1A, EGF, EGFR, EPN1, EPS15, FBP1, ITSN1, ITSN2,
JUN, KHDRBS1, MANEA, MAPK6, NECAP1, NECAP2, NPAS2, PLD1, PLD2, PROP1, PTK2, REPS1, REPS2, SGIP1, SH3GL2, SH3GLB1, SNAP91, SYN1, SYNJ1, SYNM, TERF1, TNK2, TP73, TXNL4B, UBC,
VTN, XRCC4

Gene list: AMPH
amphiphysin. This gene encodes a protein associated with the cytoplasmic surface of synaptic vesicles. A subset of patients with stiff-man syndrome who were also affected by breast cancer are positive for autoantibodies against this protein. Alternate splicing of this gene results in two transcript variants encoding different isoforms. Additional splice variants have been described, but their full length sequences have not been determined. A pseudogene of this gene is found on chromosome 11.[provided by RefSeq, Nov 2010] (NCBI Entrez Gene Database, 273)
Link: http://www.ncbi.nlm.nih.gov/gene/273
